# protein carboxyl O-methyltransferase activity (GO:0051998)

Organism: Homo sapiens
Source: miEAA, GO Annotations indirect mature

microRNAs (54):
hsa-miR-106a-5p, hsa-miR-106b-5p, hsa-miR-1234-3p, hsa-miR-128-3p, hsa-miR-148b-3p, hsa-miR-150-5p, hsa-miR-17-5p, hsa-miR-186-3p, hsa-miR-20a-5p, hsa-miR-20b-5p, hsa-miR-302a-3p, hsa-miR-302b-3p, hsa-miR-302c-3p, hsa-miR-302d-3p, hsa-miR-302e, hsa-miR-3612, hsa-miR-3614-5p, hsa-miR-372-3p, hsa-miR-373-3p, hsa-miR-4438, hsa-miR-449b-3p, hsa-miR-4537, hsa-miR-455-3p, hsa-miR-4662a-5p, hsa-miR-4695-5p,
hsa-miR-4731-5p, hsa-miR-5089-5p, hsa-miR-512-3p, hsa-miR-519d-3p, hsa-miR-520a-3p, hsa-miR-520b-3p, hsa-miR-520c-3p, hsa-miR-520d-3p, hsa-miR-520e-3p, hsa-miR-520g-3p, hsa-miR-520h, hsa-miR-526b-3p, hsa-miR-5589-5p, hsa-miR-5694, hsa-miR-619-5p, hsa-miR-6499-3p, hsa-miR-650, hsa-miR-6500-3p, hsa-miR-6504-3p, hsa-miR-6506-5p, hsa-miR-6516-5p, hsa-miR-665, hsa-miR-6778-3p, hsa-miR-6809-5p, hsa-miR-6840-3p,
hsa-miR-7107-5p, hsa-miR-7151-3p, hsa-miR-93-5p, hsa-miR-98-5p
